# TG(18:2(9Z,12Z)/18:3(6Z,9Z,12Z)/22:4(7Z,10Z,13Z,16Z))

Organism: Homo sapiens
Source: Harmonizome dataset HMDB Metabolites of Enzymes
Set type: metabolite
Association: protein-metabolite associations by manual literature curation
Measurement: association by literature curation

Genes (34):
APOA1, APOA4, APOA5, APOB, APOC3, APOE, CD36, CEL, CES1, CETP, CPT1A, CPT1B, CPT2, DGAT1, DGAT2, LIPA, LIPC, LIPE, LIPF, LIPG, LPL, MGLL, MOGAT1, MOGAT2, MOGAT3,
MTTP, P4HB, PLB1, PNLIP, PNLIPRP1, PNLIPRP2, PNPLA3, PNPLA4, SLC27A1

Link: http://www.hmdb.ca/metabolites/HMDB52642
